Organism: Homo sapiens
Source: Enrichr library DisGeNET
Set type: genes associated with a disease
Resource: https://www.disgenet.org

Genes (13):
WT1 PAEP MUC1 TWIST1 HP IGF2BP3 VIM CTNNB1 MCAM SLC2A1 PDPN MLANA CALB2

Gene set: Peritoneal Surface Malignancy
